Organism: Drosophila melanogaster
Source: FlyEnrichr library GO Biological Process GeneRIF
Set type: genes linked to the term through PubMed papers that mention both

Genes (17):
- AGO2 (Argonaute 2)
- asp (abnormal spindle)
- Csk (C-terminal Src kinase)
- D (Dichaete)
- EcR (Ecdysone receptor)
- Egfr (Epidermal growth factor receptor)
- Fmr1 (Fragile X messenger ribonucleoprotein 1)
- grk (gurken)
- pll (pelle)
- Pvr (PDGF- and VEGF-receptor related)
- Rab11 (Rab11)
- Rab6 (Rab6)
- rhea (rhea)
- shg (shotgun)
- Src64B (Src oncogene at 64B)
- Stam (Signal transducing adaptor molecule)
- Syx1A (Syntaxin 1A)

Set: oocyte growth in germarium-derived egg chamber (GO:0030715)
